Disease: Hantavirus hemorrhagic fever with renal syndrome
Species: Rattus norvegicus
Database: Rat Genome Database disease ontology annotations
Description: A viral infectious disease that is a hemorrhagic fever, located in kidney, has material basis in Orthohantavirus dobravaense, Orthohantavirus hantanense, Orthohantavirus puumalaense, or Orthohantavirus seoulense, which are carried and transmitted by rodents. The infection has symptom headache, has symptom fever, has symptom muscle pains, has symptom facial flush, has symptom petechiae, has symptom proteinuria, and has symptom renal failure.
Identifier: DOID:11266
Synonyms: epidemic hemorrhagic fever; hemorrhagic fever renal syndrome; hemorrhagic fever with renal syndrome; hemorrhagic nephroso nephritis; hemorrhagic nephrosonephritis; HFRS
Parent terms: is a syndrome; is a kidney disease; is a Viral Hemorrhagic Fevers; is a Hantavirus Infections
Child terms with annotated genes: Korean hemorrhagic fever (2)
Evidence codes: ISO sequence orthology

Genes annotated directly (9):
- Alb (albumin): severity, ISO PMID:14555823
- Apoc3 (apolipoprotein C3): disease progression, ISO PMID:20797315
- Cd163 (CD163 molecule): exacerbates, ISO PMID:25392926; ISO PMID:25789628; ISO PMID:29857122
- Ifng (interferon gamma): severity, ISO PMID:22613426
- Il1rl1 (interleukin 1 receptor-like 1): severity, ISO PMID:25658420
- Il2ra (interleukin 2 receptor subunit alpha): ISO PMID:21436245
- Il33 (interleukin 33): severity, ISO PMID:25658420
- Itgb3 (integrin subunit beta 3): severity, ISO PMID:18419255
- RT1-Db1 (RT1 class II, locus Db1): susceptibility, ISO PMID:25169964

Further genes annotated to more specific terms (1):
Foxp3
